GDP-fucose import into endoplasmic reticulum lumen
Drosophila melanogaster, Gene Ontology annotations

The directed movement of GDP-fucose into the endoplasmic reticulum lumen. GDP-fucose is a substance composed of fucose in glycosidic linkage with guanosine diphosphate.

Identifier: GO:0036084
Synonyms: GDP-fucose import into endoplasmic reticulum; GDP-fucose transport across endoplasmic reticulum membrane; GDP-fucose transport into endoplasmic reticulum lumen
Parent terms: is a GDP-fucose transmembrane transport; is a cytosol to endoplasmic reticulum transport
Aspect: biological process
Evidence codes: IC inferred by curator

Genes annotated directly (1):
- Efr (ER GDP-fucose transporter): involved in, IC PMID:19948734
